Organism: Homo sapiens
Source: KEA3, KinomeScan library
Content: kinases bound by a drug in KINOMEscan assays

Kinases bound (14):
ABL2, CAMK2G, MAP3K15, CDK4, AURKA, KCC2D, NUAK2, TTK, CAMK2A, NEK10, CAMK2B, PIK3CA, MAST1, GAK

Set: Ribociclib
